ZNF75D (zinc finger protein 75D)
Homo sapiens, ChEA3 tissue library, upper GI

Content: genes co-expressed with the factor in samples of this tissue

Co-expressed genes (300):
RP11-392O18.2 RP11-317B17.3 RP11-304F15.5 RP11-178L8.4 RP11-342F17.1 RPSAP44 RP11-63K6.4 RP11-692M12.5 RP1-161C16.1 CTD-3141N22.1 AC092638.1 RP11-227H15.7 EEF1GP7 AC108463.2 AC092641.2 GRID2IP PMCH RPL7P26 RPS26P13 ITGAD YPEL5P2 RP11-747I9.1 FAM209A SPACA1 BTF3P7
PHB1P19 CTD-2015H6.2 RP11-57G10.1 VLDLR GIT2 RPL23AP59 TMED11P TPT1P5 RPL23AP85 DCAF4 RP11-512F24.1 MEI4 YTHDF2P1 TPT1P4 RPSAP70 CREBZF RPS26P6 ARSB TRMT44 RP11-214O14.1 POU5F1B RP1-159A19.3 MRPL53P1 RNF146 LIPT2
FNDC5 TANC1 IL1RAP TESK2 LAMP3 MTCO1P15 NCF4 SLC35B3 RP11-266K4.1 TAF1C RPL21P107 GMPSP1 RP11-345J13.1 NCOR1P1 IPO4 MAP3K12 COBL CCSAP CCT8P1 SRRD GOLGA8Q EEF1DP1 RP4-641G12.3 OCRL LY6G6E
ZNF777 KTI12 SLC13A4 SLC2A10 GS1-184P14.2 ABCC10 GBGT1 ABCG2 RPL23AP61 FAM156B RP11-275I14.2 SLC25A20 AD000091.3 ANGPT4 ZNF697 RPS11P5 FAM114A2 SIGLEC9 MICE SPATA9 ZNF781 MMAA RPL29P19 RPS14P8 GDF5-AS1
RP11-372E1.1 IL17RB FTH1P16 PRELID3A ADGRE4P RPSAP69 FADS1 MMRN2 TRMT13 RP11-254G11.1 AC069257.6 RP11-139K1.2 RP11-570G20.1 MAST2 CCDC6 ASMTL RP11-568J23.1 RIPOR2 PANO1 RP11-333E13.2 PARP6 C19orf38 BAX AXIN1 TMEM126A
B3GNT9 RP11-460G11.2 TBK1 MEF2D FPR2 CRAMP1 OSBPL10 PSPC1 TENM1 ISL2 MON2 NSF GALNT10 RP11-1094M14.1 TAF3 OSGIN1 FGD1 ANKRD6 MARF1 LRRN1 PGAP3 RP11-54O7.10 ARHGAP42 IRF5 SMAP2
LRRC37A17P RP11-259P15.1 RASA3 TMEM186 RP11-844P9.2 ARHGAP4 N4BP2L1 SLC71A2 PEPD RP11-215A21.2 RP11-307P22.1 ADAMTS2 ECD CNTROB ZNF683 RP11-368M16.3 DHRSX TLK2 RNF14 PMCHL1 MTRES1 PEX10 WDR36 SLC60A2 SCARB2
RFX7 PARP16 CCDC25 BTN3A3 HMGN2P17 RPS27AP2 RIN1 PMS2P5 RBMS2 EZH1 ANKRD20A19P GRB10 HNRNPA1P16 RETREG3 RP11-92K2.2 SEPSECS SDK2 WASH4P SETP9 RASGRF2 GTF2H2 INTS6L ADAMTS7 EEF1GP5 RPL35AP15
ZG16 DPH7 GP1BB RP11-166B14.1 DNAJC13 PABPC5 NIN AC005189.6 IWS1 U40455.1 GOLGA8J TMEM266 RPLP0P6 RPL5P10 RP11-34P13.15 TBC1D20 DMXL2 SPATA7 DYRK2 EEF1A1P30 TCP11L1 RPS4XP4 RPS15AP12 SASH3 NDUFS2
EIF2B2 IRF2BP2 ARL5C MPZ SPDYE2 RPSAP5 SLC25A38 STRN3 NBPF15 HCST GMCL1 GMCL1P2 ZNF623 CLASP2 MTHFD2L FAM20B SLC35B2 E2F3P2 ARIH2 DDX19B ABCG1 KLHL20 RP11-385J1.3 TDRD3 ZNF496
ZNF770 RPL12P4 YES1 GPR34 TIMM10B TMEM42 RP11-341D18.6 RPL7P25 ZNF134 OR8B7P WASHC2EP CIAO1 SCGB2B2 PDF PRR16 RPS6KB1 MTERF1 ELP3 SPACA9 JSRP1 TSR3 RP11-851M3.1 TNFRSF11B ABHD4 CX3CL1
NMRAL1 PMP22 KANK4 RPL4P4 RPL32P31 TRIR RAB3GAP1 ZNF600 C1RL SH3GLB1 CNTN4 GALT MS4A2 FAM171A2 IMMT RPS2P32 TUSC1 MAX CCNJL RPL24P8 RP11-481E4.1 NOS3 STK3 CD226 THNSL1
